Disease: congenital disorder of glycosylation Iq
Species: Xenopus tropicalis
Database: Alliance of Genome Resources disease annotations
Description: A congenital disorder of glycosylation I that is characterized by a highly variable phenotype typically presenting with severe visual impairment, variable ocular anomalies (such as optic nerve hypoplasia/atrophy, iris and optic nerve coloboma, congenital cataract, glaucoma), intellectual disability, cerebellar abnormalities, nystagmus, hypotonia, ataxia, and/or ichthyosiform skin lesions and has material basis in homozygous or compound heterozygous mutation in the SRD5A3 gene on chromosome 4q12.
Identifier: DOID:0080568
Synonyms: CDG1Q; CDG Iq; CDGIq; COLOBOMA, OCULAR, WITH ICHTHYOSIS, BRAIN MALFORMATIONS, AND ENDOCRINE ABNORMALITIES; congenital disorder of glycosylation 1q; Congenital Disorder of Glycosylation Type 1Q
Parent terms: is a congenital disorder of glycosylation type I; is a autosomal recessive disease
Evidence codes: IEA electronic annotation

Associated genes (1):
- srd5a3 (steroid 5 alpha-reductase 3): implicated via orthology, IEA based on SRD5A3 (Hsa)
